# Neuroendocrine carcinoma of the cervix

Organism: Homo sapiens
Source: Enrichr library Rare Diseases AutoRIF ARCHS4 Predictions
Set type: genes associated with a disease
Resource: https://amp.pharm.mssm.edu/geneshot/

Genes (200):
ACIN1, ADAR, AKT1, ANAPC2, ANKRD52, APH1A, ARAP1, ARFGEF2, ARHGEF18, ATP2A3, ATXN2L, ATXN7L3, AXIN1, BAG6, BAZ2A, BLTP2, CABIN1, CAD, CANT1, CAPN15, CCAR2, CHD4, CHERP, CIC, CLUH,
CMTR1, CNOT1, CNOT3, CPSF7, CREBBP, CSK, CSNK1G2, CTDSP1, DCAF15, DDX17, DHX34, DHX37, DHX38, DIAPH1, DIDO1, DNM2, EEF2, EHBP1L1, EIF3B, EIF4G1, ELF4, ERF, FAM120A, FAM53B, FBRS,
FBXL19, FUS, GAK, GANAB, GATAD2A, GCN1, GLYR1, GNB2, GRK2, GRK6, GTF3C1, HCFC1, HDGF, HIRA, HNRNPL, HNRNPU, HNRNPUL1, HNRNPUL2, HTT, HUWE1, IGF2R, ILF3, INCENP, INPPL1, INTS1,
ISY1-RAB43, KDM2A, KDM3B, KDM5C, KHNYN, KHSRP, KLF13, KMT2B, LARP1, LDB1, LIMK2, LMNB1, LRP10, MAML1, MARK2, MAZ, MCL1, MCM3AP, MED13L, MEPCE, MINK1, MOGS, MTA2, MYBBP1A, MYO9B,
NACC1, NADK, NBEAL2, NCAPD2, NDOR1, NEURL4, NOP9, NOTCH1, NSD1, NUMA1, NUP153, NUP205, NUP210, OGFR, PACSIN2, PBX2, PCNX3, PHRF1, PKD1P1, PLCB3, PLCG1, POLR2A, POM121, PPP6R1, PREX1,
PRKDC, PRPF19, PRPF8, PRR12, PRRC2A, PRRC2B, PTBP1, RAB35, RAD23B, RALGAPB, RARA, RAVER1, RCC2, RCOR1, REXO1, RNF169, RPS6KA1, RXRA, SART1, SBF1, SBNO2, SCRIB, SEC16A, SENP3, SEPTIN9,
SETD1A, SETD1B, SF1, SFPQ, SH3BP1, SMARCD1, SMARCD2, SMG5, SMG7, SNRNP200, SP1, SRCAP, SRRM2, STAT5B, STAT6, STK24, STRN, STRN4, SUPT6H, TAF15, TAOK2, TATDN2, TCF20, TCF3, TET3,
TMEM164, TOPBP1, TRAPPC10, TRAPPC14, TRIM25, TRIM28, TRIP12, TRRAP, TYK2, U2AF2, UBN1, UBP1, UBR4, UBTF, UPF1, USP19, VASP, WNK1, XAB2, XPO6, ZDHHC18, ZDHHC5, ZNF592, ZNF710, ZNF865
